SLC35A2 (Homo sapiens): relations recorded in curated interaction databases

SLC35A2 interacts with APEX1 (BioGRID) [PMID 28986522]; B3GALT1 (BioGRID) [PMID 12925779]; CA9 (BioGRID) [PMID 28692057]; COL8A1 (IntAct/BioGRID) [PMID 32296183]; ELOVL5 (BioGRID) [PMID 34079125]; GJD3 (BioGRID) [PMID 34079125]; HNF4A (BIND) [PMID 14988562]; HRAS (BioGRID) [PMID 30639242]; HSD3B7 (BioGRID) [PMID 34079125]; KRAS (IntAct/BioGRID) [PMID 30194290]; KRTAP10-3 (BioGRID) [PMID 25416956]; MDFI (IntAct/BioGRID/HPRD) [PMID 16189514]; NRAS (IntAct/BioGRID) [PMID 30194290, 30639242]; PLCG2 (BioGRID) [PMID 33961781]; PLSCR1 (IntAct/BioGRID/HPRD) [PMID 16189514, 31515488]; PRNP (BioGRID) [PMID 36543142]; PRSS2 (IntAct/BioGRID) [PMID 28514442, 33961781]; RAB2A (BioGRID) [PMID 34079125]; RAB7A (BioGRID) [PMID 34432599]; SLC35A3 (IntAct) [PMID 23089177]; TGOLN2 (BioGRID) [PMID 35696571]; TMED6 (BioGRID) [PMID 33961781]; TOP3B (BioGRID) [PMID 35748872].
SLC35A2 is in a complex with MGAT4B (CORUM) [PMID 25944901].